# RNA polymerase

Organism: Saccharomyces cerevisiae
Source: YeastEnrichr library KEGG 2019
Set type: genes taking part in a curated pathway

Genes (30):
RET1, RPA12, RPA135, RPA14, RPA190, RPA34, RPA43, RPA49, RPB10, RPB11, RPB2, RPB3, RPB4, RPB5, RPB7, RPB8, RPB9, RPC10, RPC11, RPC19, RPC25, RPC31, RPC34, RPC37, RPC40,
RPC53, RPC82, RPO21, RPO26, RPO31
